Organism: Homo sapiens
Source: MSigDB 2026.2.Hs, Human Phenotype Ontology

Members (26):
- ANAPC1 (anaphase promoting complex subunit 1)
- ATL3 (atlastin GTPase 3)
- BICD2 (BICD cargo adaptor 2)
- CLCN7 (Cl-/H+ antiporter 7)
- EXT1 (exostosin glycosyltransferase 1)
- EXT2 (exostosin glycosyltransferase 2)
- FGF23 (fibroblast growth factor 23)
- GALT (galactose-1-phosphate uridylyltransferase)
- GNAS (GNAS complex locus)
- LBR (lamin B receptor)
- LEMD2 (LEM domain nuclear envelope protein 2)
- MOGS (mannosyl-oligosaccharide glucosidase)
- MTAP (methylthioadenosine phosphorylase)
- NSD1 (nuclear receptor binding SET domain protein 1)
- PFN1 (profilin 1)
- RBSN (rabenosyn, RAB effector)
- SLC13A1 (solute carrier family 13 member 1)
- SLC2A2 (solute carrier family 2 member 2)
- SQSTM1 (sequestosome 1)
- TAPT1 (transmembrane anterior posterior transformation 1)
- TBCD (tubulin folding cofactor D)
- TCIRG1 (T cell immune regulator 1, ATPase H+ transporting V0 subunit a3)
- TNFRSF11A (TNF receptor superfamily member 11a)
- TRPV6 (transient receptor potential cation channel subfamily V member 6)
- UBA1 (ubiquitin like modifier activating enzyme 1)
- XYLT2 (xylosyltransferase 2)

Gene list: HP_BONE_FRACTURE
Bone fracture. A partial or complete breakage of the continuity of a bone. []
Exact source: HP:0020110
